# lung ciliated cell differentiation

Organism: Bos taurus
Source: Gene Ontology annotations
Aspect: biological process
Evidence codes: ISS sequence or structural similarity

The process in which a relatively unspecialized cell acquires specialized features of a lung ciliated cell. A lung ciliated cell is a specialized lung epithelial cell that contains cilia for moving substances released from lung secretory cells.

Genes annotated directly (1):
- NFIB (nuclear factor I B): involved in, ISS

Identifier: GO:0061141
Parent terms: is a lung epithelial cell differentiation; is a multi-ciliated epithelial cell differentiation
